Organism: Mus musculus
Source: CellMarker 2.0
Tissue: Pancreas
Condition: Pancreatic Ductal Adenocarcinoma

Marker genes (4):
- Pecam1 (platelet/endothelial cell adhesion molecule 1): experiment (PMID 35347329)
- Emcn (endomucin): experiment (PMID 33258803)
- Cldn5 (claudin 5): experiment (PMID 35347329)
- Ramp2 (receptor (calcitonin) activity modifying protein 2): experiment (PMID 35347329)

Cell type: Endothelial cell, Pancreas, Pancreatic Ductal Adenocarcinoma
Cell Ontology: CL:0000115
Papers: The vascular landscape of human cancer. The Journal of clinical investigation 2020 (PMID 33258803) | Integrative spatial analysis of cell morphologies and transcriptional states with MUSE. Nature biotechnology 2022 (PMID 35347329)
